tRNA cytidine N4-acetyltransferase activity
Candida albicans SC5314, Gene Ontology annotations

Catalysis of the reaction: a cytidine in tRNA + acetyl-CoA + ATP + H2O = ADP + an N4-acetylcytidine in tRNA + CoA + H+ + phosphate.

Identifier: GO:0051392
Synonyms: tRNA N4-acetyltransferase activity
Parent terms: is a N-acetyltransferase activity; is a catalytic activity, acting on a tRNA
Aspect: molecular function
Evidence codes: IBA biological aspect of ancestor

Genes annotated directly (1):
- CAALFM_CR04240CA (ribosome biosynthesis protein): enables, IBA
